pyridoxal 5'-phosphate metabolic process
Macaca mulatta, Gene Ontology annotations

The chemical reactions and pathways involving pyridoxal phosphate, pyridoxal phosphorylated at the hydroxymethyl group of C-5, the active form of vitamin B6.

Identifier: GO:0042822
Synonyms: active vitamin B6 metabolic process; active vitamin B6 metabolism; pyridoxal phosphate metabolism
Parent terms: is a aldehyde metabolic process; is a organophosphate metabolic process; is a vitamin B6 metabolic process
Child terms with annotated genes: pyridoxal 5'-phosphate biosynthetic process (2)
Aspect: biological process
Evidence codes: IEA electronic annotation

Genes annotated directly (1):
- ALPL (alkaline phosphatase, biomineralization associated): involved in, IEA

Further genes annotated to more specific terms (2):
PDXK PNPO
